path curvature decreased
Caenorhabditis elegans, WormBase phenotype annotations

Animals exhibit decreases in the extent to which the overall path of movement is curved, producing shallower, less frequent curves and an overall straighter path, compared to control animals.

Identifier: WBPhenotype:0002337
Parent terms: is a path curvature variant

Genes whose perturbation gives this phenotype (101):
- 21ur-14233 (ncRNA): (allele) WBPaper00043908
- acd-2 (DEgenerin Like): (allele) WBPaper00043908
- acr-10 (AcetylCholine Receptor): (allele) WBPaper00043908
- acr-11 (AcetylCholine Receptor): (allele) WBPaper00043908
- acr-18 (AcetylCholine Receptor): (allele) WBPaper00043908
- acr-19 (AcetylCholine Receptor): (allele) WBPaper00043908
- acr-2 (Acetylcholine receptor subunit beta-type acr-2): (allele) WBPaper00043908
- acr-21 (AcetylCholine Receptor): (allele) WBPaper00043908
- acr-3 (Acetylcholine receptor subunit beta-type acr-3): (allele) WBPaper00043908
- acr-9 (AcetylCholine Receptor): (allele) WBPaper00043908
- apb-1 (AP complex subunit beta): (allele) WBPaper00043908
- bas-1 (Aromatic-L-amino-acid decarboxylase): (allele) WBPaper00043908
- basl-1 (Aromatic-L-amino-acid decarboxylase): (allele) WBPaper00043908
- C02D4.9 (ncRNA): (allele) WBPaper00043908
- C15C8.6 (Serpentine Receptor, class Z): (allele) WBPaper00043908
- C15C8.8 (uncharacterized protein): (allele) WBPaper00043908
- daf-5 (Ski protein homolog): (allele) WBPaper00043908
- dat-1 (Sodium-dependent dopamine transporter): (allele) WBPaper00043908
- del-1 (Amiloride-sensitive sodium channel subunit alpha;Degenerin del-1): (allele) WBPaper00043908
- del-4 (Amiloride-sensitive sodium channel): (allele) WBPaper00043908
- del-7 (Acid-sensing ion channel 1-like): (allele) WBPaper00043908
- delm-1 (DEgenerin Linked to Mechanosensation): (allele) WBPaper00043908
- delm-2 (DEgenerin Linked to Mechanosensation): (allele) WBPaper00043908
- dnc-1 (Dynactin subunit 1;Dynein associated protein domain-containing protein): (allele) WBPaper00043908
- dop-3 (Dopamine receptor 3): (allele) WBPaper00043908
- eat-16 (RGS domain-containing protein;Regulator of G-protein signaling 7): (allele) WBPaper00043908
- egas-2 (EGF-like domain-containing protein): (allele) WBPaper00043908
- egas-3 (EGF-like domain-containing protein): (allele) WBPaper00043908
- egl-13 (HMG box domain-containing protein;Transcription factor egl-13): (allele) WBPaper00043908
- egl-2 (Potassium voltage-gated channel protein eag): (allele) WBPaper00043908
- egl-30 (Guanine nucleotide-binding protein subunit alpha): (allele) WBPaper00043908
- egl-36 (Potassium voltage-gated channel protein egl-36): (allele) WBPaper00043908
- egl-4 (cGMP-dependent protein kinase;cGMP-dependent protein kinase egl-4): (allele) WBPaper00043908
- egl-40: (allele) WBPaper00043908
- egl-44 (TEA domain-containing protein;Transcription enhancer factor-like protein egl-44): (allele) WBPaper00043908
- egl-9 (Hypoxia-inducible factor prolyl hydroxylase): (allele) WBPaper00043908
- flp-10 (FMRF-Like Peptide): (allele) WBPaper00043908
- flp-11 (SPLDEEDFAPESPLQ-amide): (allele) WBPaper00043908
- flp-16 (GQTFVRF-amide): (allele) WBPaper00043908
- flp-17 (FMRF-Like Peptide): (allele) WBPaper00043908
- flp-18 (SVPGVLRF-amide 3): (allele) WBPaper00043908
- flp-19 (WANQVRF-amide): (allele) WBPaper00043908
- flp-21 (GLGPRPLRF-amide): (allele) WBPaper00043908
- flp-28 (FMRF-Like Peptide): (allele) WBPaper00043908
- flp-33 (FMRF-Like Peptide): (allele) WBPaper00043908
- flp-6 (QQDSEVEREMM): (allele) WBPaper00043908
- gpa-11 (Guanine nucleotide-binding protein alpha-11 subunit): (allele) WBPaper00043908
- gpa-13 (Guanine nucleotide-binding protein alpha-13 subunit): (allele) WBPaper00043908
- gpa-14 (Guanine nucleotide-binding protein alpha-14 subunit): (allele) WBPaper00043908
- gpa-15 (Guanine nucleotide-binding protein alpha-15 subunit): (allele) WBPaper00043908
- gpa-16 (Guanine nucleotide-binding protein alpha-16 subunit): (allele) WBPaper00043908
- gpa-17 (G Protein, Alpha subunit): (allele) WBPaper00043908
- gpa-4 (Guanine nucleotide-binding protein alpha-4 subunit): (allele) WBPaper00043908
- gpa-6 (Guanine nucleotide-binding protein alpha-6 subunit): (allele) WBPaper00043908
- gpa-7 (Guanine nucleotide-binding protein alpha-7 subunit): (allele) WBPaper00043908
- gpa-8 (Guanine nucleotide-binding protein alpha-8 subunit): (allele) WBPaper00043908
- gpc-1 (Guanine nucleotide-binding protein subunit gamma): (allele) WBPaper00043908
- ins-16 (INSulin related): (allele) WBPaper00043908
- K11G12.9 (ncRNA): (allele) WBPaper00043908
- lev-8 (AcetylCholine Receptor): (allele) WBPaper00043908
- lon-2 (LONg): (allele) WBPaper00043908
- lov-1 (Location of vulva defective 1): (allele) WBPaper00043908
- mod-1 (Serotonin-gated chloride channel mod-1): (allele) WBPaper00043908
- mod-5 (Transporter): (allele) WBPaper00043908
- nlp-12 (Neuropeptide-Like Protein): (allele) WBPaper00043908
- nlp-14 (Neuropeptide-Like Protein): (allele) WBPaper00043908
- nlp-15 (Neuropeptide-Like Protein): (allele) WBPaper00043908
- nlp-17 (Neuropeptide-Like Protein): (allele) WBPaper00043908
- nlp-20 (Neuropeptide-Like Protein): (allele) WBPaper00043908
- npr-1 (Neuropeptide receptor npr-1): (allele) WBPaper00043908
- npr-11 (Putative neuropeptide Y receptor 11): (allele) WBPaper00043908
- npr-3 (Neuropeptide receptor 3): (allele) WBPaper00043908
- npr-4 (G-protein coupled receptors family 1 profile domain-containing protein): (allele) WBPaper00043908
- ocr-3 (Ion transport domain-containing protein): (allele) WBPaper00043908
- ocrl-1 (Rho-GAP domain-containing protein): (allele) WBPaper00043908
- octr-1 (G-protein coupled receptors family 1 profile domain-containing protein): (allele) WBPaper00043908
- pmk-1 (Mitogen-activated protein kinase pmk-1): (allele) WBPaper00043908
- ser-1 (G-protein coupled receptors family 1 profile domain-containing protein): (allele) WBPaper00043908
- ser-2 (G-protein coupled receptors family 1 profile domain-containing protein;Tyramine receptor Ser-2): (allele) WBPaper00043908
- ser-4 (G-protein coupled receptors family 1 profile domain-containing protein): (allele) WBPaper00043908
- ser-5 (G-protein coupled receptors family 1 profile domain-containing protein): (allele) WBPaper00043908
- ser-6 (G-protein coupled receptors family 1 profile domain-containing protein): (allele) WBPaper00043908
- ser-7 (G-protein coupled receptors family 1 profile domain-containing protein): (allele) WBPaper00043908
- snf-11 (Transporter): (allele) WBPaper00043908
- snf-2 (Transporter): (allele) WBPaper00043908
- snf-4 (pseudo): (allele) WBPaper00043908
- snf-7 (Transporter): (allele) WBPaper00043908
- snf-9 (Sodium-dependent nutrient amino acid transporter 1): (allele) WBPaper00043908
- sup-9 (Two pore potassium channel protein sup-9): (allele) WBPaper00043908
- T19A6.1 (PQ-loop repeat-containing protein 1): (allele) WBPaper00043908
- tdc-1 (Tyrosine decarboxylase): (allele) WBPaper00043908
- trp-1 (Transient receptor ion channel domain-containing protein;Transient-receptor-potential-like protein): (allele) WBPaper00043908
- trp-2 (Transient receptor ion channel domain-containing protein): (allele) WBPaper00043908
- trp-4 (Ion transport domain-containing protein): (allele) WBPaper00043908
- trpa-2 (Ion_trans domain-containing protein): (allele) WBPaper00043908
- trpl-2 (Ion_trans domain-containing protein): (allele) WBPaper00043908
- unc-105 (Degenerin-like protein unc-105): (allele) WBPaper00043908
- unc-118: (allele) WBPaper00043908
- unc-29 (Acetylcholine receptor subunit beta-type unc-29): (allele) WBPaper00043908
- W07E11.1 (glutamate synthase (NADH)): (allele) WBPaper00043908
- ZK1010.t1 (tRNA-Ser): (allele) WBPaper00043908
